Organism: Rattus norvegicus
Source: Rat Genome Database disease ontology annotations
Evidence codes: ISO sequence orthology

Genes annotated directly (3):
- Plxnd1 (plexin D1): ISO from ClinVar PMID:25741868
- Ptch2 (patched 2): ISO from ClinVar PMID:28492532
- Ebf3 (EBF transcription factor 3): ISO from ClinVar PMID:25741868

Genes annotated directly: ISO from ClinVar (10):
- Adamts8 (ADAM metallopeptidase with thrombospondin type 1 motif, 8)
- Ints6l (integrator complex subunit 6 like)
- Plcb2 (phospholipase C, beta 2)
- Hecw2 (HECT, C2 and WW domain containing E3 ubiquitin protein ligase 2)
- Cdh11 (cadherin 11)
- Hspb7 (heat shock protein family B (small) member 7)
- Garin4 (golgi associated RAB2 interactor family member 4)
- Zfp787 (zinc finger protein 787)
- Chn1 (chimerin 1)
- Mrpl28 (mitochondrial ribosomal protein L28)

Further genes annotated to more specific terms (2):
Mymx, Mymk

Disease: Moebius syndrome
A facial nerve disease characterized by congenital, uni- or bilateral, non-progressive facial weakness and limited abduction of the eye(s).
Identifier: DOID:13501
Synonyms: congenital ophthalmoplegia and facial paresis; MBS; Mobius syndrome; Mobius syndromes; Moebius congenital oculofacial paralysis; Moebius sequence
Parent terms: is a autosomal dominant disease; is a facial nerve disease; is a syndrome; is a Infant, Newborn, Diseases; is a Multiple Abnormalities
Child terms with annotated genes: Carey-Fineman-Ziter syndrome (2)
